Organism: Mus musculus
Source: miEAA, miRWalk GO mature

microRNAs (5):
- mmu-miR-150-5p
- mmu-let-7b-5p
- mmu-miR-15a-5p
- mmu-miR-31-5p
- mmu-miR-149-5p

microRNA set: GO0090280 positive regulation of calcium ion import
